Disease: aortic atherosclerosis
Species: Xenopus tropicalis
Database: Alliance of Genome Resources disease annotations
Description: An atherosclerosis of the aorta.
Identifier: DOID:10230
Synonyms: atherosclerosis of aorta
Parent terms: is a atherosclerosis; is a aortic disease
Evidence codes: IEA electronic annotation

Associated genes (10):
- vcam1 (vascular cell adhesion molecule 1): marker via orthology, IEA based on Vcam1 (Rno)
- edn1 (endothelin 1): implicated via orthology, IEA based on EDN1 (Hsa)
- myocd (myocardin): marker via orthology, IEA based on MYOCD (Hsa)
- LOC108644500 (intercellular adhesion molecule 3): marker via orthology, IEA based on Icam1 (Rno)
- capn1 (calpain 1, (mu/I) large subunit): marker via orthology, IEA based on Capn1 (Rno)
- ldlr (low density lipoprotein receptor): implicated via orthology, IEA based on Ldlr (Rno)
- LOC100494743 (intercellular adhesion molecule 5): marker via orthology, IEA based on Icam1 (Rno)
- abca1 (ATP binding cassette subfamily A member 1): marker via orthology, IEA based on ABCA1 (Hsa)
- apoe (apolipoprotein E): implicated via orthology, IEA based on Apoe (Rno)
- LOC100494903 (intercellular adhesion molecule 5): marker via orthology, IEA based on Icam1 (Rno)
